Compounds and their targets, DGIdb
Organism: Homo sapiens
Each line gives the genes, then the name.

KMO (TTD) -> Aryl pyrimidine derivative 6
KMO (TTD) -> Aryl pyrimidine derivative 9
KMO (TTD) -> Benzene sulfonamide derivative 2
KMO (TTD) -> Benzene sulfonamide derivative 3
KMO (TTD) -> Cyclopropane 1-carboxylic acid derivative 10
KMO (TTD) -> Isoxazoles and isoxazoline derivative 2
KMO (TTD) -> Isoxazoles and isoxazoline derivative 4
KMO (TTD) -> PMID27172114-Compound-47
KMO (TTD) -> PMID27172114-Compound-49
KMO (TTD) -> Pyrimidine benzenesulfonamide derivative 1
KMO (TTD) -> Pyrimidine benzenesulfonamide derivative 2
KMO (TTD) -> Aryl pyrimidine derivative 2
KMO (TTD) -> Benzene sulfonamide derivative 6
KMO (TTD) -> Cyclopropane 1-carboxylic acid derivative 7
KMO (TTD) -> Cyclopropane 1-carboxylic acid derivative 9
KMO (TTD) -> Benzene sulfonamide derivative 1
KMO (TTD) -> Cyclopropane 1-carboxylic acid derivative 1
KMO (TTD) -> Cyclopropane 1-carboxylic acid derivative 3
KMO (TTD) -> Isoxazoles and isoxazoline derivative 1
KMO (TTD) -> Isoxazoles and isoxazoline derivative 3
KMO (TTD) -> Isoxazoles and isoxazoline derivative 6
KMO (TTD) -> Aryl pyrimidine derivative 3
KMO (TTD) -> Aryl pyrimidine derivative 5
KMO (TTD) -> Aryl pyrimidine derivative 7
KMO (TTD) -> Aryl pyrimidine derivative 8
KMO (TTD) -> Benzene sulfonamide derivative 4
KMO (TTD) -> Benzene sulfonamide derivative 5
KMO (TTD) -> Benzene sulfonamide derivative 7
KMO (TTD) -> Cyclopropane 1-carboxylic acid derivative 2
KMO (TTD) -> Cyclopropane 1-carboxylic acid derivative 4
KMO (TTD) -> Cyclopropane 1-carboxylic acid derivative 5
KMO (TTD) -> Cyclopropane 1-carboxylic acid derivative 6
KMO (TTD) -> Cyclopropane 1-carboxylic acid derivative 8
KMO (inhibitor; GuideToPharmacology) -> GSK180
KMO (inhibitor; GuideToPharmacology) -> GSK065
KMT2A (CIViC); DOT1L (inhibitor; GuideToPharmacology) -> EPZ004777
KMT2A (DTC) -> CLODRONATE DISODIUM
KMT2A (DTC); MEN1 (DTC) -> OLSALAZINE
KMT2A (DTC); MEN1 (DTC) -> SINENSETIN
KMT2A (DTC); MEN1 (DTC); CYP2C19 (DTC) -> DIFLUFENICAN
